copii
Homo sapiens, Harmonizome dataset GeneRIF Biological Term Annotations

Set type: biological term
Association: gene-biological term associations from literature-supported statements describing functions of genes
Measurement: association by literature curation

Genes (28):
- DCTN1 (dynactin subunit 1)
- LMAN1 (lectin, mannose binding 1)
- ARFGEF1 (ARF guanine nucleotide exchange factor 1)
- SEC24B (SEC24 homolog B, COPII component)
- DCTN2 (dynactin subunit 2)
- SEC23B (SEC23 homolog B, COPII component)
- ALG2 (ALG2 alpha-1,3/1,6-mannosyltransferase)
- TRAPPC9 (trafficking protein particle complex subunit 9)
- CFTR (CF transmembrane conductance regulator)
- ATF6 (activating transcription factor 6)
- GBF1 (golgi brefeldin A resistant guanine nucleotide exchange factor 1)
- SEC13 (SEC13 homolog, nuclear pore and COPII component)
- SEC31B (SEC31 homolog B, COPII component)
- SAR1A (secretion associated Ras related GTPase 1A)
- SAR1B (secretion associated Ras related GTPase 1B)
- SEC31A (SEC31 homolog A, COPII component)
- ARF1 (ARF GTPase 1)
- ARFGEF2 (ARF guanine nucleotide exchange factor 2)
- SEC16A (SEC16 homolog A, endoplasmic reticulum export factor)
- RAB1B (RAB1B, member RAS oncogene family)
- EDEM1 (ER degradation enhancing alpha-mannosidase like protein 1)
- SLC6A4 (solute carrier family 6 member 4)
- SEC23A (SEC23 homolog A, COPII component)
- MCFD2 (multiple coagulation factor deficiency 2, ER cargo receptor complex subunit)
- SEC24C (SEC24 homolog C, COPII component)
- CSNK2A1 (casein kinase 2 alpha 1)
- INSIG1 (insulin induced gene 1)
- TRAPPC3 (trafficking protein particle complex subunit 3)
